Organism: Xenopus laevis
Source: Gene Ontology annotations
Aspect: biological process
Evidence codes: IEA electronic annotation

Genes annotated directly: acts upstream of or within, IEA (4):
aoc3.L, aoc1.S, aoc3.S, maoa.L

Further genes annotated to more specific terms (18):
- azin2.S (antizyme inhibitor 2 S homeolog)
- sat1.S (spermidine/spermine N1-acetyltransferase 1 S homeolog)
- amd1.L (adenosylmethionine decarboxylase 1 L homeolog)
- comt.S (catechol-O-methyltransferase S homeolog)
- smox.S (spermine oxidase S homeolog)
- srm.L (spermidine synthase L homeolog)
- sat1.L (spermidine/spermine N1-acetyltransferase 1 L homeolog)
- comt.2.S (catechol-O-methyltransferase gene 2 S homeolog)
- odc1.L (ornithine decarboxylase 1 L homeolog)
- odc1.S (ornithine decarboxylase 1 S homeolog)
- hnmt.S (histamine N-methyltransferase S homeolog)
- dbh.S (dopamine beta-hydroxylase (dopamine beta-monooxygenase) S homeolog)
- satl1.L (spermidine/spermine N1-acetyl transferase like 1 L homeolog)
- amd1.S (adenosylmethionine decarboxylase 1 S homeolog)
- sms.L (spermine synthase L homeolog)
- hnmt.L (histamine N-methyltransferase L homeolog)
- th.S (tyrosine hydroxylase S homeolog)
- azin1.L (antizyme inhibitor 1 L homeolog)

GO term: amine metabolic process
The chemical reactions and pathways involving any organic compound that is weakly basic in character and contains an amino or a substituted amino group. Amines are called primary, secondary, or tertiary according to whether one, two, or three carbon atoms are attached to the nitrogen atom.
Identifier: GO:0009308
Synonyms: amine metabolism; cellular amine metabolic process
Parent terms: is a metabolic process
Child terms with annotated genes: biogenic amine metabolic process (18); amine biosynthetic process (9); amine catabolic process (7)
